Apodemus agrarius: curated Gene Ontology annotations
Source: UniProt-GOA
Evidence codes: ISS sequence or structural similarity

cytoplasm (cellular component, GO:0005737)
- SRY (Sex-determining region Y protein): located in, ISS

nuclear speck (cellular component, GO:0016607)
- SRY: located in, ISS

nucleus (cellular component, GO:0005634)
- SRY: located in, ISS
